Gene list: nodal signaling pathway (GO:0038092)
Species: Danio rerio
Database: FishEnrichr library GO Biological Process GeneRIF
Set type: genes linked to the term through PubMed papers that mention both

Genes (14):
- 192346
- apela (apelin receptor early endogenous ligand)
- clocka (clock circadian regulator a)
- cxcr4a (C-X-C motif chemokine receptor 4a)
- gdf3 (growth differentiation factor 3)
- lft1 (lefty1)
- lft2 (lefty2)
- ndr1 (nodal-related 1)
- ndr2 (nodal-related 2)
- net1 (neuroepithelial cell transforming 1)
- nomo (nodal modulator)
- smad2 (SMAD family member 2)
- smad3a (SMAD family member 3a)
- tdgf1 (teratocarcinoma-derived growth factor 1)
